Organism: Homo sapiens
Source: DSigDB
Evidence: ChEMBL activity

Targets (1):
- APEX1 (apurinic/apyrimidinic endodeoxyribonuclease 1): Potency 31622.8 nM

Compound: diuron
